microRNA set: GADL1
Species: Homo sapiens
Database: miEAA, miRTarBase mature

microRNAs (16):
hsa-miR-7162-3p, hsa-miR-619-5p, hsa-miR-4311, hsa-miR-6089, hsa-miR-5089-5p, hsa-miR-4649-3p, hsa-miR-301b-5p, hsa-miR-8485, hsa-miR-3921, hsa-miR-301a-5p, hsa-miR-6504-3p, hsa-miR-4320, hsa-miR-146a-3p, hsa-miR-4653-5p, hsa-miR-5008-5p, hsa-miR-6506-5p
